# dense

Organism: Homo sapiens
Source: Harmonizome dataset GeneRIF Biological Term Annotations
Set type: biological term
Association: gene-biological term associations from literature-supported statements describing functions of genes
Measurement: association by literature curation

Genes (84):
- HMBS (hydroxymethylbilane synthase)
- ABCC4 (ATP binding cassette subfamily C member 4 (PEL blood group))
- C3 (complement C3)
- VDAC3 (voltage dependent anion channel 3)
- FGG (fibrinogen gamma chain)
- SCGB3A1 (secretoglobin family 3A member 1)
- PRKCE (protein kinase C epsilon)
- RAP1GAP2 (RAP1 GTPase activating protein 2)
- EGFR (epidermal growth factor receptor)
- ADRB3 (adrenoceptor beta 3)
- SYTL1 (synaptotagmin like 1)
- C4B (complement C4B (Chido/Rodgers blood group))
- PYCARD (PYD and CARD domain containing)
- PKD2 (polycystin 2, transient receptor potential cation channel)
- CFH (complement factor H)
- MAP1LC3A (microtubule associated protein 1 light chain 3 alpha)
- ABCA1 (ATP binding cassette subfamily A member 1)
- IL1B (interleukin 1 beta)
- ARF6 (ARF GTPase 6)
- ABCC3 (ATP binding cassette subfamily C member 3)
- CDKN1A (cyclin dependent kinase inhibitor 1A)
- PRKCD (protein kinase C delta)
- HCN1 (hyperpolarization activated cyclic nucleotide gated potassium channel 1)
- GRIA2 (glutamate ionotropic receptor AMPA type subunit 2)
- SDC1 (syndecan 1)
- MIR155 (microRNA 155)
- HDLC3 (High density lipoprotein cholesterol, low serum, 3)
- CDC25C (cell division cycle 25C)
- ABCA3 (ATP binding cassette subfamily A member 3)
- PDIA2 (protein disulfide isomerase family A member 2)
- RGS4 (regulator of G protein signaling 4)
- TOX3 (TOX high mobility group box family member 3)
- PTPRN (protein tyrosine phosphatase receptor type N)
- CYP19A1 (cytochrome P450 family 19 subfamily A member 1)
- UNC13D (unc-13 homolog D)
- SNAP23 (synaptosome associated protein 23)
- PTPRN2 (protein tyrosine phosphatase receptor type N2)
- C4A (complement C4A (Chido/Rodgers blood group))
- CD40 (CD40 molecule)
- CYTH2 (cytohesin 2)
- FLI1 (Fli-1 proto-oncogene, ETS transcription factor)
- MME (membrane metalloendopeptidase)
- ESR1 (estrogen receptor 1)
- CLOCK (clock circadian regulator)
- CHGA (chromogranin A)
- APOE (apolipoprotein E)
- CASP1 (caspase 1)
- WNT3A (Wnt family member 3A)
- KLC3 (kinesin light chain 3)
- DNAJC5 (DnaJ heat shock protein family (Hsp40) member C5)
- CADPS (calcium dependent secretion activator)
- CRP (C-reactive protein)
- RAB8A (RAB8A, member RAS oncogene family)
- PPARA (peroxisome proliferator activated receptor alpha)
- SYTL4 (synaptotagmin like 4)
- GATA1 (GATA binding protein 1)
- PPARG (peroxisome proliferator activated receptor gamma)
- HNRNPK (heterogeneous nuclear ribonucleoprotein K)
- KRIT1 (KRIT1 ankyrin repeat containing)
- PON1 (paraoxonase 1)
- MPZ (myelin protein zero)
- GHRL (ghrelin and obestatin prepropeptide)
- APOA1 (apolipoprotein A1)
- REST (RE1 silencing transcription factor)
- APOC3 (apolipoprotein C3)
- MYH9 (myosin heavy chain 9)
- ADRA2A (adrenoceptor alpha 2A)
- DPYD (dihydropyrimidine dehydrogenase)
- RAB27A (RAB27A, member RAS oncogene family)
- COL6A5 (collagen type VI alpha 5 chain)
- PLA2G7 (phospholipase A2 group VII)
- BLOC1S2 (biogenesis of lysosomal organelles complex 1 subunit 2)
- VDAC2 (voltage dependent anion channel 2)
- SLC18A1 (solute carrier family 18 member A1)
- HPS4 (HPS4 biogenesis of lysosomal organelles complex 3 subunit 2)
- DRD2 (dopamine receptor D2)
- F2RL3 (F2R like thrombin or trypsin receptor 3)
- MYO5A (myosin VA)
- CFB (complement factor B)
- NTRK1 (neurotrophic receptor tyrosine kinase 1)
- PTGS2 (prostaglandin-endoperoxide synthase 2)
- HLA-C (major histocompatibility complex, class I, C)
- RUNX1 (RUNX family transcription factor 1)
- P2RX1 (purinergic receptor P2X 1)
